# Paneth cell:Undefined

Organism: Homo sapiens
Source: Enrichr library CellMarker Augmented 2021
Set type: marker genes of a cell type
Resource: http://biocc.hrbmu.edu.cn/CellMarker/

Genes (96):
- ABCC6P2 (ATP binding cassette subfamily C member 6 pseudogene 2)
- ABCD3 (ATP binding cassette subfamily D member 3)
- ACAT1 (acetyl-CoA acetyltransferase 1)
- ACY1 (aminoacylase 1)
- ADH5 (alcohol dehydrogenase 5 (class III), chi polypeptide)
- AIFM1 (apoptosis inducing factor mitochondria associated 1)
- ALDH1B1 (aldehyde dehydrogenase 1 family member B1)
- ALDH9A1 (aldehyde dehydrogenase 9 family member A1)
- AMACR (alpha-methylacyl-CoA racemase)
- ANG (angiogenin)
- ARL1 (ARF like GTPase 1)
- B4GAT1 (beta-1,4-glucuronyltransferase 1)
- C11orf52 (chromosome 11 open reading frame 52)
- C1GALT1C1 (C1GALT1 specific chaperone 1)
- C1orf53 (chromosome 1 open reading frame 53)
- CISD1 (CDGSH iron sulfur domain 1)
- CLDN12 (claudin 12)
- COA3 (cytochrome c oxidase assembly factor 3)
- COQ5 (coenzyme Q5, methyltransferase)
- COQ9 (coenzyme Q9)
- CRYZ (crystallin zeta)
- DDC (dopa decarboxylase)
- DECR2 (2,4-dienoyl-CoA reductase 2)
- DHCR24 (24-dehydrocholesterol reductase)
- ECHS1 (enoyl-CoA hydratase, short chain 1)
- EHHADH (enoyl-CoA hydratase and 3-hydroxyacyl CoA dehydrogenase)
- ENTPD5 (ectonucleoside triphosphate diphosphohydrolase 5)
- FAHD1 (FAH domain containing oxaloacetate decarboxylase 1)
- FAM162A (family with sequence similarity 162 member A)
- FAM47E-STBD1 (FAM47E-STBD1 readthrough)
- FH (fumarate hydratase)
- GCSH (glycine cleavage system protein H)
- GNPNAT1 (glucosamine-phosphate N-acetyltransferase 1)
- GOLT1A (golgi transport 1A)
- GOT1 (glutamic-oxaloacetic transaminase 1)
- GOT2 (glutamic-oxaloacetic transaminase 2)
- HADH (hydroxyacyl-CoA dehydrogenase)
- HIBADH (3-hydroxyisobutyrate dehydrogenase)
- HMGCS2 (3-hydroxy-3-methylglutaryl-CoA synthase 2)
- HSDL2 (hydroxysteroid dehydrogenase like 2)
- IARS2 (isoleucyl-tRNA synthetase 2, mitochondrial)
- ICMT (isoprenylcysteine carboxyl methyltransferase)
- IDH1 (isocitrate dehydrogenase (NADP(+)) 1)
- IFT70A (intraflagellar transport 70A)
- KDELR2 (KDEL endoplasmic reticulum protein retention receptor 2)
- LACTB2 (lactamase beta 2)
- LMAN2L (lectin, mannose binding 2 like)
- MAGEF1 (MAGE family member F1)
- MCCC2 (methylcrotonyl-CoA carboxylase subunit 2)
- MIPEP (mitochondrial intermediate peptidase)
- MLEC (malectin)
- MOCS2 (molybdenum cofactor synthesis 2)
- MPC2 (mitochondrial pyruvate carrier 2)
- MRPL19 (mitochondrial ribosomal protein L19)
- MRPL35 (mitochondrial ribosomal protein L35)
- MRPS35 (mitochondrial ribosomal protein S35)
- MTCH2 (mitochondrial carrier 2)
- MTX2 (metaxin 2)
- NDFIP2 (Nedd4 family interacting protein 2)
- NR2F6 (nuclear receptor subfamily 2 group F member 6)
- NUDT12 (nudix hydrolase 12)
- PAIP1 (poly(A) binding protein interacting protein 1)
- PARS2 (prolyl-tRNA synthetase 2, mitochondrial)
- PCBD1 (pterin-4 alpha-carbinolamine dehydratase 1)
- PCYOX1 (prenylcysteine oxidase 1)
- PDSS2 (decaprenyl diphosphate synthase subunit 2)
- PEBP1 (phosphatidylethanolamine binding protein 1)
- PEX11A (peroxisomal biogenesis factor 11 alpha)
- PHYH (phytanoyl-CoA 2-hydroxylase)
- PLPP1 (phospholipid phosphatase 1)
- PLPP6 (phospholipid phosphatase 6)
- POLDIP2 (DNA polymerase delta interacting protein 2)
- PRDX3 (peroxiredoxin 3)
- PRDX4 (peroxiredoxin 4)
- PXMP2 (peroxisomal membrane protein 2)
- REEP6 (receptor accessory protein 6)
- RETSAT (retinol saturase)
- RIDA (reactive intermediate imine deaminase A)
- RNF128 (ring finger protein 128)
- SCP2 (sterol carrier protein 2)
- SLC25A10 (solute carrier family 25 member 10)
- SLC37A4 (solute carrier family 37 member 4)
- SLC44A3 (solute carrier family 44 member 3)
- SORD (sorbitol dehydrogenase)
- SPR (sepiapterin reductase)
- STBD1 (starch binding domain 1)
- STEAP1 (STEAP family member 1)
- SUCLG1 (succinate-CoA ligase GDP/ADP-forming subunit alpha)
- SUCLG2 (succinate-CoA ligase GDP-forming subunit beta)
- TCAIM (T cell activation inhibitor, mitochondrial)
- THNSL1 (threonine synthase like 1)
- TMED2 (transmembrane p24 trafficking protein 2)
- TMEM14A (transmembrane protein 14A)
- TMEM177 (transmembrane protein 177)
- UGDH (UDP-glucose 6-dehydrogenase)
- UQCRQ (ubiquinol-cytochrome c reductase complex III subunit VII)
